Organism: Homo sapiens
Source: ChEA3 tissue library, prostate
Content: genes co-expressed with the factor in samples of this tissue

Co-expressed genes (300):
KLHL11, CCNT1, ASB7, FRS2, RNF111, HEATR1, AQR, SENP1, KANSL2, NUP153, NUP160, NUFIP1, NKRF, NUP50, URB2, NCR3LG1, GTF3C4, WDR36, AFG2B, RB1, IPO5, UTP25, ADNP2, TWNK, PET117,
RP11-107F6.4, LARP4, IPO7, UTP15, EXOC8, ATF1, CYP51A1, CNOT1, ZFP91, EIF4EBP2, TAF4B, SIX4, PALB2, ZBTB6, MARS2, NIP7, ALKBH1, SERPINE3, GCH1, RP11-603J24.9, LEMD3, ZNF398, MED1, MIEF1, JADE3,
USP38, STARD7, CYCS, ARPP19, PPTC7, DDX47, POLR3B, ZW10, UBE4A, EIF4B, SART3, CSTF3, ZBTB5, PUS7, SF3B3, BZW2, RP11-62J1.3, PPA1, INTS2, ZBTB9, DHX32, NUP205, PIK3R4, XPO4, TBK1,
GPN3, CDYL, ARCN1, PDCD2L, PRPS1P2, AGPAT5, CHP1, TPP2, SELENOI, NIPA2, AHCTF1, AREL1, DIP2B, VWA8, SMG8, MEST, COX15, NECAP1, UTP20, ZBTB33, RCOR1, AP4E1, SLAIN1, ZNF800, PPP1R15B,
CS, CNST, NEMP1, ZNF92, MFAP1, FBXO30, DSG2, C5orf22, HCCS, TGS1, RANBP6, CUL4A, TSFM, ZFP1, UBQLN1, YME1L1, PEX12, ZNF41, MPZL1, DHX9, CAND1, YOD1, PPP2R1B, CLP1, MED13,
DCLRE1A, TSR1, BCCIP, MFAP3, CDKN1B, DLAT, API5, DNAJA1, EIF2S1, EFNA2, DARS2, AURKAP1, ZBTB14, MINAR1, SLC41A2, GNA13, OSBP, JPH1, TAF5, BUD13, SPRTN, USPL1, SINHCAF, UTP3, IPPK,
CSRNP2, TLCD3A, SLC39A9, PAX9, SMCR8, TFB2M, AIF1L, WAPL, ATP5F1B, SLC25A13, TXNL4B, KLHDC10, PEX5, MIER3, DCAF12, CAPRIN1, PSME3, DHX33, FBXO45, STAG1, EIF4G2, TIMM23, OSBPL11, GDI2, PLAA,
CASP2, PUS3, EEF1G, TEFM, PRDM10, ZKSCAN2, YARS2, PANX1, HNRNPA1, EIF1AD, ZBED4, PGLYRP2, HMOX1, SSH2, ALG8, IGLV5-52, HPS5, SUV39H2, GPHN, PSMC1, SUCLA2, CCDC6, PSMC2, CISD1, TIFA,
MCMBP, CRNKL1, PRR14L, CPSF3, SLC61A1, SLC25A3, IKZF5, AAGAB, NUP133, FANCM, BORA, ATMIN, PDSS1, ABRAXAS2, DDX31, TP53BP2, BAG5, TFRC, ABCF2, SIRT1, RPAP3, PAK2, STAM, TOMM22, DHX40,
IL17D, CDK2, SUPT16H, CKMT1B, VDAC2, RTL4, TRMT5, ASCC3, LEO1, UBAP2L, DNAJC22, KLHL9, GPAM, GEMIN5, CBLL1, LNX2, NLN, CCNK, MAK16, AP1G1, GMPS, POLR3F, NUP98, PRKCI, NUDCD1,
FHIP2A, UBL3, SMNDC1, RP1-273G13.1, TGDS, PRDM4, ZNF749, RP11-762I7.5, DRC2, ANP32D, SMG7, KPNA4, PARP4, LYSMD2, ACTL6A, MAPK6P3, GSK3B, CLPB, ZNF286A, CCDC77, RPRD2, SLC25A15, INO80, NUDT21, POLR1B,
GLA, PIGS, YES1, TAF5L, CHUK, SLC38A2, WASL, PAPOLA, ATL3, ANKIB1, DBR1, PATL1, GRIN3A, NOL11, PTBP3, ACBD5, KIF2A, IPO8, UBE2G1, ZSCAN32, EEF1A1P1, CDC123, PTER, PIGW, NOC3L

Transcription factor: ZBTB39 (zinc finger and BTB domain containing 39)
